Organism: Xenopus tropicalis
Source: Alliance of Genome Resources disease annotations
Evidence codes: IEA electronic annotation

Associated genes (1):
- ugdh (UDP-glucose 6-dehydrogenase): implicated via orthology, IEA based on UGDH (Hsa)

Disease: developmental and epileptic encephalopathy 84
A developmental and epileptic encephalopathy characterized by onset in the first months or years of life of refractory seizures, severely impaired global development, impaired intellectual development, absent speech, and inability to walk that has material basis in homozygous or compound heterozygous mutation in the UGDH gene on chromosome 4p14.
Identifier: DOID:0112219
Synonyms: DEE84; early infantile epileptic encephalopathy 84; EIEE84; Jamuar syndrome; UGDH-RELATED CONDITION
Parent terms: is a early infantile epileptic encephalopathy; is a autosomal recessive disease; is a developmental and epileptic encephalopathy
